GO term: triglyceride catabolic process
Species: Canis lupus familiaris
Database: Gene Ontology annotations
Description: The chemical reactions and pathways resulting in the breakdown of a triglyceride, any triester of glycerol.
Identifier: GO:0019433
Synonyms: triacylglycerol catabolic process; triacylglycerol catabolism; triglyceride breakdown; triglyceride catabolism; triglyceride degradation
Parent terms: is a triglyceride metabolic process; is a acylglycerol catabolic process
Aspect: biological process
Evidence codes: IBA biological aspect of ancestor; IEA electronic annotation

Genes annotated directly (6):
- PNPLA4 (patatin like phospholipase domain containing 4): involved in, IEA
- APOC3 (apolipoprotein C3): involved in, IBA
- LIPG (lipase G, endothelial type): involved in, IBA
- APOA5 (apolipoprotein A5): involved in, IEA
- PNLIPRP3 (pancreatic lipase related protein 3): involved in, IBA
- PNPLA3 (patatin like phospholipase domain containing 3): involved in, IEA; IBA

Genes annotated directly: involved in, IBA; IEA (6):
- LIPC (lipase C, hepatic type)
- LIPE (lipase E, hormone sensitive type)
- LPL (lipoprotein lipase)
- PNPLA1 (patatin like phospholipase domain containing 1)
- PNPLA2 (patatin like phospholipase domain containing 2)
- PNPLA5 (patatin like phospholipase domain containing 5)
